# regulation of DNA damage response, signal transduction by p53 class mediator

Organism: Canis lupus familiaris
Source: Gene Ontology annotations
Aspect: biological process
Evidence codes: IEA electronic annotation

Any process that modulates the frequency, rate or extent of the cascade of processes induced by the cell cycle regulator phosphoprotein p53, or an equivalent protein, in response to the detection of DNA damage.

Genes annotated directly (3):
- COPS3 (COP9 signalosome subunit 3): involved in, IEA
- SMYD2 (SET and MYND domain containing 2): involved in, IEA
- SOX4 (SRY-box transcription factor 4): involved in, IEA

Further genes annotated to more specific terms (18):
- ANKRD1 (ankyrin repeat domain 1)
- ATM (ATM serine/threonine kinase)
- ATR (ATR serine/threonine kinase)
- CD74 (CD74 molecule)
- DDX5 (DEAD-box helicase 5)
- EEF1E1 (eukaryotic translation elongation factor 1 epsilon 1)
- KDM1A (lysine demethylase 1A)
- MARCHF7 (membrane associated ring-CH-type finger 7)
- MIF (macrophage migration inhibitory factor)
- PLA2R1 (phospholipase A2 receptor 1)
- PMAIP1 (phorbol-12-myristate-13-acetate-induced protein 1)
- PSMD10 (proteasome 26S subunit, non-ATPase 10)
- SNAI1 (snail family transcriptional repressor 1)
- SNAI2 (snail family transcriptional repressor 2)
- SPRED1 (sprouty related EVH1 domain containing 1)
- SPRED2 (sprouty related EVH1 domain containing 2)
- TWIST1 (twist family bHLH transcription factor 1)
- ZNHIT1 (zinc finger HIT-type containing 1)

Identifier: GO:0043516
Synonyms: regulation of p53 induced by DNA damage response
Parent terms: is a regulation of cellular response to stress; is a regulation of signal transduction by p53 class mediator
Regulates: regulates DNA damage response, signal transduction by p53 class mediator
Child terms with annotated genes: positive regulation of DNA damage response, signal transduction by p53 class mediator (10); negative regulation of DNA damage response, signal transduction by p53 class mediator (8)
